glucosyltransferase activity
Homo sapiens, Gene Ontology annotations

Catalysis of the transfer of a glucosyl group to an acceptor molecule, typically another carbohydrate or a lipid.

Identifier: GO:0046527
Parent terms: is a hexosyltransferase activity
Child terms with annotated genes: dolichyl-phosphate-glucose-glycolipid alpha-glucosyltransferase activity (4); procollagen glucosyltransferase activity (1); alpha-1,4-glucan glucosyltransferase (NDP-glucose donor) activity (3); UDP-glucosyltransferase activity (16)
Aspect: molecular function
Evidence codes: IBA biological aspect of ancestor; IDA direct assay; IEA electronic annotation; ISS sequence or structural similarity

Genes annotated directly (4):
- ALG6 (ALG6 alpha-1,3-glucosyltransferase): enables, IDA PMID:10359825
- GBA1 (glucosylceramidase beta 1): enables, IDA PMID:24211208; IDA PMID:26724485; IEA
- GBA2 (glucosylceramidase beta 2): enables, ISS; IEA
- POGLUT1 (protein O-glucosyltransferase 1): enables, IDA PMID:21949356; IEA

Genes annotated directly: enables, IBA (4):
GLT8D1, GLT8D2, POGLUT3, POGLUT2

Further genes annotated to more specific terms (17):
- ALG10 (ALG10 alpha-1,2-glucosyltransferase)
- ALG10B (ALG10 alpha-1,2-glucosyltransferase B)
- ALG5 (ALG5 dolichyl-phosphate beta-glucosyltransferase)
- ALG8 (ALG8 alpha-1,3-glucosyltransferase)
- B3GLCT (beta 3-glucosyltransferase)
- EPM2A (EPM2A glucan phosphatase, laforin)
- GYG1 (glycogenin 1)
- GYG2 (glycogenin 2)
- GYS1 (glycogen synthase 1)
- GYS2 (glycogen synthase 2)
- PLOD3 (procollagen-lysine,2-oxoglutarate 5-dioxygenase 3)
- UGCG (UDP-glucose ceramide glucosyltransferase)
- UGGT1 (UDP-glucose glycoprotein glucosyltransferase 1)
- UGGT2 (UDP-glucose glycoprotein glucosyltransferase 2)
- UGT2B7 (UDP glucuronosyltransferase family 2 member B7)
- UGT3A1 (UDP glycosyltransferase family 3 member A1)
- UGT3A2 (UDP glycosyltransferase family 3 member A2)
